Organism: Schizosaccharomyces pombe
Source: Gene Ontology annotations
Aspect: molecular function
Evidence codes: IBA biological aspect of ancestor; IDA direct assay; IEA electronic annotation

Genes annotated directly (7):
- duf89: enables, IDA PMID:35314193; IBA; IEA
- duf8901: enables, IDA PMID:35314193; IBA; IEA
- odr1 (haloacid dehalogenase-like hydrolase): enables, IBA; IEA
- pho2: enables, IDA PMID:1645660; IEA
- pho4: enables, IDA PMID:3536917; IEA; IBA
- pzh1: enables, IDA PMID:23962284
- SPOM_SPAC25B8.12C: enables, IBA; IEA

Genes annotated directly: enables, IEA (19):
- fbp1 (fructose-1,6-bisphosphatase Fbp1)
- fig4
- inp53
- nem1
- pho8
- psr1
- ptc2
- ptc3
- ptf1 (phosphoric monoester hydrolase)
- ptn1 (phosphatidylinositol-3,4,5-trisphosphate3-phosphatase Ptn1)
- sac11
- sac12
- SPOM_SPAC24B11.05 (pyrimidine 5'-nucleotidase)
- SPOM_SPAC7D4.05 (hydrolase)
- SPOM_SPBC17A3.06
- SPOM_SPBP8B7.31
- syj1 (inositol-1,4,5-trisphosphate 5-phosphatase 1)
- syj2 (inositol-1,4,5-trisphosphate 5-phosphatase 2)
- utr4 (methionine salvage haloacid dehalogenase-like hydrolase)

Genes annotated directly: enables, IBA (8):
siw14, SPOM_SPAC1687.21, SPOM_SPAC513.02, SPOM_SPAC5H10.03, SPOM_SPBC4.06, SPOM_SPBPB21E7.02C, SPOM_SPCC1620.13, SPOM_SPCC1840.07C

Genes annotated directly: enables, IEA; IBA (4):
- SPOM_SPCC1020.07 (pseudouridine-5'-phosphatase)
- SPOM_SPBC21H7.03C
- pud1 (pseudouridine-5'-phosphatase Pud1)
- pho1

Further genes annotated to more specific terms (49):
app1, aps1, azr1, cdc25, clp1, dcr2, din1, dis2, exo2, fcp1, fpb26, gep4, hdd1, ibp1, isn1, ned1, pct1, pmp1, pnk1, ppa1, ppa2, ppa3, ppb1, ppe1, pph3,
ptc1, ptc4, pyp1, pyp2, pyp3, rtr1, sds21, ser2, sgp1, SPOM_SPAC1039.02, SPOM_SPAC10F6.17C, SPOM_SPAC144.17C, SPOM_SPAC17G6.03, SPOM_SPBC1271.03C, SPOM_SPBC3F6.01C, SPOM_SPBC409.18, SPOM_SPBPB2B2.06C, SPOM_SPCC1672.01, ssu72, stp1, tol1, tpp1, tps2, ymr1

GO term: phosphatase activity
Catalysis of the hydrolysis of a phosphoric monoester, releasing a phosphate.
Identifier: GO:0016791
Synonyms: phosphoric monoester hydrolase activity
Parent terms: is a phosphoric ester hydrolase activity
Child terms with annotated genes: sn-glycerol 1-phosphatase activity (1); acid phosphatase activity (5); alkaline phosphatase activity (2); histidinol-phosphatase activity (1); polynucleotide 5'-phosphatase activity (2); phosphoprotein phosphatase activity (32); nucleotidase activity (8); phosphatidylglycerophosphatase activity (1); phosphoglycolate phosphatase activity (1); carbohydrate phosphatase activity (6); L-phosphoserine phosphatase activity (1); thiamine phosphate phosphatase activity (1); lipid phosphatase activity (4); acireductone synthase activity (1); polynucleotide 3'-phosphatase activity (1); sorbitol-6-phosphatase activity (1); lysophosphatidic acid phosphatase activity (1); inositol phosphate phosphatase activity (5); phosphatidylinositol phosphate phosphatase activity (8); fructose-1-phosphatase activity (2); ribitol-5-phosphatase activity (1); pseudouridine 5'-phosphatase activity (2)
